# nucleoside phosphate biosynthetic process

Organism: Bos taurus
Source: Gene Ontology annotations
Aspect: biological process
Evidence codes: IEA electronic annotation

The chemical reactions and pathways resulting in the formation of a nucleoside phosphate.

Genes annotated directly (1):
- DCK (deoxycytidine kinase): involved in, IEA

Further genes annotated to more specific terms (181):
RRM2, NME9, ELOVL4, GMDS, AK3, AFMID, ADSS2, CAD, FLAD1, GFPT2, NADK, TK1, PAPSS2, TYMS, LOC101906916, GNPDA2, ADCY2, SLC25A13, DLD, ELOVL5, ATP5F1B, DCAKD, CTPS2, LOC790312, ADCY8,
NUDT2, MPI, PMM2, GNPNAT1, HAAO, GUCY2F, DUT, DTYMK, TK2, GMPPA, CDA, UCK1, AMPD1, ADSL, NPPA, LOC782057, ACLY, PRPSAP2, PCCA, UAP1, LOC788745, GUCY2C, GFUS, AMPD3, PDHA2,
KMO, DLAT, AK9, DHODH, ATP5MC2, PRPS1L1, UXS1, LOC132343201, CMPK2, PRPS2, NPPB, PRPS1, ADCY3, A0A3Q1M7G3, ATP5MC3, NME4, AK1, PDHA1, PNP, NME5, PGM3, GMPPB, ATP5F1A, GUK1, E1BA06,
DGUOK, RFK, FPGT, UCK2, LOC132345003, ELOVL7, KYNU, GNPDA1, QPRT, NME6, NME3, IMPDH1, A0ABI0NZB8, ADK, ATP5MF, PDHB, GMPS, ATP8, PPCS, APRT, PANK1, GART, ATP5ME, NME7, GCDH,
GUCY1B1, PPCDC, ELOVL3, CMAS, ACSS1, ADCY9, A0AAA9TPG3, DLST, PPAT, ATP5PO, ATP5PD, FCSK, NME1, CTPS1, ADA, GFPT1, NADSYN1, COASY, TGFB1, PAPSS1, ADSS1, PAICS, NPR2, NPPC, ASPDH,
A0AAA9S5Y6, PDHX, A0ABI0NL44, PANK2, LOC132345191, SHMT1, UGDH, ADCY4, ATP5MG, NMNAT1, G5E6K1, ATP5F1D, PANK4, CDADC1, ATP5F1C, ATP5PF, PFAS, NAPRT, AMPD2, ACACA, CMPK1, ADCY1, ADCY10, PMM1, ELOVL6,
GUCY2D, ATP5F1E, PRPSAP1, UMPS, NAMPT, COX11, PANK3, ATP5MC1, NME2, MMUT, AK2, IDO2, UCKL1, AK4, NPR1, ADCY7, ADCY5, RRM1, GUCY1A1, UPP2, ATIC, A0ABI0P0L4, UPP1, NMNAT2, IMPDH2,
HPRT1, ACAT1, GUCY1A2, ATP5PB, ADCY6, ATP6

Identifier: GO:1901293
Synonyms: nucleoside phosphate anabolism; nucleoside phosphate biosynthesis; nucleoside phosphate formation; nucleoside phosphate synthesis
Parent terms: is a nucleoside phosphate metabolic process; is a nucleobase-containing compound biosynthetic process; is a organophosphate biosynthetic process
Child terms with annotated genes: nucleoside monophosphate biosynthetic process (43); nucleoside diphosphate biosynthetic process (10); purine nucleoside triphosphate biosynthetic process (39); pyrimidine nucleoside triphosphate biosynthetic process (18); nucleotide biosynthetic process (134); ribonucleoside triphosphate biosynthetic process (45); nucleotide-sugar biosynthetic process (20); coenzyme A biosynthetic process (9); nucleoside bisphosphate biosynthetic process (2); acyl-CoA biosynthetic process (20)
